microRNA set: SLC19A2
Species: Homo sapiens
Database: miEAA, miRTarBase mature

microRNAs (9):
- hsa-miR-122-5p
- hsa-miR-181a-5p
- hsa-miR-181b-5p
- hsa-miR-181c-5p
- hsa-miR-181d-5p
- hsa-miR-192-5p
- hsa-miR-215-5p
- hsa-miR-26b-5p
- hsa-miR-98-5p
